Relations of Homo sapiens NDUFS2 in curated interaction databases, through Pathway Commons

NDUFS2 interacts with AARS2 (BioGRID) [PMID 34079125]; ACAD9 (IntAct/BioGRID) [PMID 24344204, 32877691]; ADRB2 (BioGRID) [PMID 23798571]; AGO2 (BioGRID) [PMID 24778252]; AHCY (IntAct) [PMID 28877994]; AIFM1 (IntAct/BioGRID) [PMID 29568061]; AKTIP (BioGRID) [PMID 27512140]; AMBRA1 (BioGRID) [PMID 30166453]; ANKRD34C (BioGRID) [PMID 31536960]; APAF1 (BioGRID) [PMID 35831314]; APOO (BioGRID) [PMID 32877691]; APP (BioGRID) [PMID 21832049]; ARMC8 (BioGRID) [PMID 29911972]; ATP1A1 (BioGRID) [PMID 35681168]; ATP5F1B (BioGRID) [PMID 31536960]; ATP5F1C (BioGRID) [PMID 31536960]; ATP5PB (BioGRID) [PMID 26344197]; ATP6V1A (BioGRID) [PMID 31536960]; AUH (BioGRID) [PMID 32877691]; AURKAIP1 (IntAct/BioGRID) [PMID 29568061]; BCKDHA (BioGRID) [PMID 31536960]; BCL2L14 (IntAct/BioGRID) [PMID 30833792]; BFAR (BioGRID) [PMID 32614325]; BIRC3 (BioGRID) [PMID 30948266]; BRCA1 (BioGRID) [PMID 34591612].
NDUFS2 interacts with BRD4 (BioGRID) [PMID 30554943]; C15orf48 (BioGRID) [PMID 27499296]; C1QBP (BioGRID) [PMID 32877691]; C8orf82 (BioGRID) [PMID 32877691]; C9orf78 (BioGRID) [PMID 35241646]; CALR (BioGRID) [PMID 31536960]; CANX (BioGRID) [PMID 31536960]; CCDC90B (BioGRID) [PMID 32877691]; CCNF (BioGRID) [PMID 36114006]; CENPU (IntAct/BioGRID) [PMID 21900206]; CFTR (IntAct) [PMID 36012204]; CGRRF1 (BioGRID) [PMID 32614325]; CHCHD1 (BioGRID) [PMID 32877691]; CISD3 (BioGRID) [PMID 27499296]; CLEC16A (BioGRID) [PMID 36538041]; CLPP (BioGRID) [PMID 31056398, 32628020]; COA3 (BioGRID) [PMID 31536960]; COG4 (BioGRID) [PMID 35831314]; COPS5 (BioGRID) [PMID 31950832]; COQ9 (BioGRID) [PMID 27499296]; CORO1C (BioGRID) [PMID 31536960]; COX14 (IntAct/BioGRID) [PMID 29568061]; COX15 (BioGRID) [PMID 32877691]; COX4I1 (IntAct/BioGRID) [PMID 29568061, 34079125]; COX6C (BioGRID) [PMID 31536960].
NDUFS2 interacts with COX7A2 (BioGRID) [PMID 31536960]; COX7A2L (BioGRID) [PMID 31536960]; COX7C (BioGRID) [PMID 31536960]; COX8A (BioGRID) [PMID 34079125]; CPSF7 (BioGRID) [PMID 22939629]; CRYZ (BioGRID) [PMID 32877691]; CS (BioGRID) [PMID 32877691, 34079125]; CTTN (IntAct) [PMID 28877994]; CUL3 (IntAct/BioGRID) [PMID 21145461, 35563538]; CYC1 (BioGRID) [PMID 31536960]; DDX28 (BioGRID) [PMID 32877691]; DHRS4 (BioGRID) [PMID 27499296, 33961781]; DHX30 (BioGRID) [PMID 32877691]; DLAT (BioGRID) [PMID 26344197]; DLD (BioGRID) [PMID 26344197]; DMWD (IntAct/BioGRID) [PMID 19615732]; DNAJA3 (BioGRID) [PMID 33957083]; DNAJC15 (BioGRID) [PMID 33957083]; DNAJC19 (BioGRID) [PMID 33957083]; DNAJC28 (BioGRID) [PMID 33957083]; DNAJC30 (BioGRID) [PMID 33957083, 33961781]; ECSIT (IntAct/BioGRID) [PMID 24344204, 26186194]; EFTUD2 (BioGRID) [PMID 28515276]; EGLN3 (BioGRID) [PMID 26972000]; EGR2 (IntAct/BioGRID) [PMID 21988832].
NDUFS2 interacts with EMC1 (BioGRID) [PMID 27342126]; EMC2 (BioGRID) [PMID 27342126]; ESR1 (IntAct/BioGRID) [PMID 31527615]; ESR2 (BioGRID) [PMID 29509190]; EXD2 (BioGRID) [PMID 32877691]; FAF2 (BioGRID) [PMID 26389662]; FANCD2 (BioGRID) [PMID 31180492]; FASTKD2 (BioGRID) [PMID 32877691]; FASTKD3 (BioGRID) [PMID 32877691]; FASTKD5 (BioGRID) [PMID 32877691]; FBXO6 (BioGRID) [PMID 22268729]; FHIP1B (IntAct) [PMID 34882091]; FHIP2B (IntAct) [PMID 34882091]; FZR1 (BioGRID) [PMID 33306668]; GATD3 (BioGRID) [PMID 32877691]; GFM1 (BioGRID) [PMID 32877691]; GFM2 (BioGRID) [PMID 32877691]; GOLT1B (IntAct/BioGRID) [PMID 26496610]; GPR45 (BioGRID) [PMID 33961781]; GRSF1 (BioGRID) [PMID 29395067, 32877691]; HADHA (BioGRID) [PMID 31536960]; HADHB (BioGRID) [PMID 31536960]; HINT2 (BioGRID) [PMID 32877691]; HMOX2 (IntAct/BioGRID) [PMID 21900206]; HSCB (IntAct/BioGRID) [PMID 28380382, 33957083].
NDUFS2 interacts with HSF1 (BioGRID) [PMID 36339263]; HSP90B1 (BioGRID) [PMID 31536960]; HSPA1L (BioGRID) [PMID 22939629]; HSPA8 (BioGRID) [PMID 32687490]; HSPA9 (BioGRID) [PMID 33957083]; HSPD1 (IntAct/BioGRID) [PMID 29568061, 33961781]; HTRA2 (IntAct/BioGRID) [PMID 31617661]; IGF1R (IntAct/BioGRID) [PMID 35384245]; IMMP1L (IntAct/BioGRID) [PMID 31617661]; IMMP2L (IntAct/BioGRID) [PMID 31617661]; IMMT (BioGRID) [PMID 31536960]; IRF2 (IntAct/BioGRID) [PMID 30833792]; ITFG1 (BioGRID) [PMID 25437307]; KCND3 (BioGRID) [PMID 17725712]; KDF1 (BioGRID) [PMID 32239614]; KIF14 (BioGRID) [PMID 31586073]; LACTB (BioGRID) [PMID 31536960]; LMAN2 (BioGRID) [PMID 26344197]; LMBR1L (BioGRID) [PMID 31073040]; LONP1 (BioGRID) [PMID 32877691]; LRPPRC (BioGRID) [PMID 31536960, 32877691]; LRRK2 (IntAct) [PMID 31046837]; MAD2L2 (BioGRID) [PMID 30022168]; MAIP1 (BioGRID) [PMID 27499296]; MARCHF2 (BioGRID) [PMID 32614325].
NDUFS2 interacts with MARCHF3 (BioGRID) [PMID 32614325]; MCC (BioGRID) [PMID 33961781]; MCU (BioGRID) [PMID 32877691]; MCUB (BioGRID) [PMID 32877691]; MCUR1 (BioGRID) [PMID 32877691]; MDH2 (BioGRID) [PMID 32877691]; METTL15 (BioGRID) [PMID 32877691]; METTL17 (BioGRID) [PMID 32877691]; MGST3 (IntAct) [PMID 29568061]; MKLN1 (IntAct/BioGRID) [PMID 27173435]; MMS19 (BioGRID) [PMID 22678361]; MOV10 (BioGRID) [PMID 22658674]; MRM1 (BioGRID) [PMID 29568061]; MRPL11 (BioGRID) [PMID 32877691]; MRPL58 (IntAct/BioGRID) [PMID 20186120, 32877691]; MRPS12 (BioGRID) [PMID 32877691]; MRPS21 (BioGRID) [PMID 22939629]; MRPS26 (BioGRID) [PMID 32877691]; MRRF (BioGRID) [PMID 32877691]; MT-ND1 (IntAct) [PMID 19688755]; MT-ND4 (IntAct) [PMID 19688755]; MTCH1 (BioGRID) [PMID 32877691]; MTCH2 (BioGRID) [PMID 26344197, 31536960]; MTERF3 (BioGRID) [PMID 32877691]; MTFMT (BioGRID) [PMID 32877691].
NDUFS2 interacts with MTG1 (BioGRID) [PMID 32877691]; MTG2 (BioGRID) [PMID 32877691]; MTIF2 (BioGRID) [PMID 32877691]; MTIF3 (BioGRID) [PMID 32877691]; MTNAP1 (BioGRID) [PMID 32877691]; MTRES1 (BioGRID) [PMID 32877691]; MTRF1 (BioGRID) [PMID 32877691]; MTRF1L (BioGRID) [PMID 32877691]; MTRFR (BioGRID) [PMID 32877691]; MYC (IntAct/BioGRID) [PMID 17314511, 21150319]; MYL12A (BioGRID) [PMID 31536960]; NAPA (IntAct) [PMID 28877994]; NAPG (IntAct) [PMID 28877994]; NDUFA1 (BioGRID) [PMID 33961781]; NDUFA10 (IntAct/BioGRID) [PMID 19688755, 26344197]; NDUFA11 (IntAct/BioGRID) [PMID 19688755, 24344204]; NDUFA12 (IntAct/BioGRID) [PMID 19688755, 24344204]; NDUFA13 (IntAct/BioGRID) [PMID 19688755, 24344204, 33961781]; NDUFA2 (IntAct) [PMID 19688755]; NDUFA4 (IntAct/BioGRID) [PMID 19688755, 27499296]; NDUFA5 (IntAct) [PMID 19688755]; NDUFA6 (IntAct) [PMID 12611891, 19688755]; NDUFA7 (IntAct/BioGRID) [PMID 19688755, 33961781]; NDUFA8 (IntAct/BioGRID) [PMID 19688755, 26186194, 28514442]; NDUFA9 (IntAct/BioGRID/HPRD) [PMID 15250827, 19688755, 24344204, 31536960, 33961781].
NDUFS2 interacts with NDUFAF3 (IntAct/BioGRID) [PMID 19688755, 24344204]; NDUFAF4 (IntAct/BioGRID) [PMID 19688755, 27499296, 33961781]; NDUFAF7 (BioGRID) [PMID 33961781]; NDUFB10 (IntAct) [PMID 19688755]; NDUFB11 (IntAct/BioGRID) [PMID 19688755, 28514442, 33961781]; NDUFB3 (IntAct/BioGRID) [PMID 19688755, 33961781]; NDUFB5 (IntAct/BioGRID) [PMID 19688755, 33961781]; NDUFB7 (IntAct) [PMID 19688755]; NDUFB8 (IntAct) [PMID 19688755]; NDUFB9 (IntAct) [PMID 19688755]; NDUFC2 (IntAct) [PMID 19688755]; NDUFS1 (IntAct/BioGRID) [PMID 19688755, 22939629, 26344197, 31536960, 35831314]; NDUFS3 (IntAct/BioGRID/HPRD) [PMID 15250827, 19688755, 22939629, 24344204, 26186194, 26344197 and 5 more]; NDUFS4 (IntAct/BioGRID) [PMID 19688755, 24344204]; NDUFS5 (IntAct/BioGRID) [PMID 19688755, 24344204, 31536960, 33961781]; NDUFS6 (IntAct/BioGRID) [PMID 19688755, 22939629, 24344204, 28514442, 33961781]; NDUFS7 (IntAct/BioGRID) [PMID 19688755, 22939629, 24344204, 33961781]; NDUFS8 (IntAct/BioGRID/HPRD) [PMID 15250827, 19688755, 22939629, 31536960]; NDUFV1 (IntAct/BioGRID) [PMID 19688755, 22939629, 24344204, 26344197, 31536960]; NDUFV2 (IntAct/BioGRID/HPRD) [PMID 15250827, 19688755, 22939629, 24344204, 26344197, 33961781]; NDUFV3 (IntAct/BioGRID) [PMID 19688755, 33961781]; NGRN (BioGRID) [PMID 32877691]; NPLOC4 (BioGRID) [PMID 33961781]; NR3C1 (BioGRID) [PMID 31182584]; NT5C3A (IntAct/BioGRID) [PMID 30833792].
NDUFS2 interacts with NTRK1 (BioGRID) [PMID 25921289]; NXF1 (BioGRID) [PMID 22658674]; OCIAD1 (BioGRID) [PMID 27499296]; OGDH (BioGRID) [PMID 26344197]; OMA1 (IntAct/BioGRID) [PMID 31617661]; OSMR (IntAct) [PMID 32807793]; OTC (BioGRID) [PMID 32877691]; OTULINL (BioGRID) [PMID 31056421]; P2RY6 (IntAct/BioGRID) [PMID 30833792]; PARL (IntAct/BioGRID) [PMID 31617661]; PCCB (BioGRID) [PMID 31536960]; PCNA (IntAct) [PMID 26030842]; PDHA1 (BioGRID) [PMID 31536960, 34079125]; PDHB (BioGRID) [PMID 31536960]; PDK1 (IntAct/BioGRID) [PMID 29568061]; PHB1 (IntAct/BioGRID/HPRD) [PMID 15250827, 27025967, 31536960]; PHB2 (BioGRID) [PMID 31536960]; PHGDH (IntAct) [PMID 28877994]; PJA2 (BioGRID) [PMID 35918402]; PLEKHA4 (BioGRID) [PMID 31091453]; PLEKHA7 (IntAct) [PMID 28877994]; PMPCA (BioGRID) [PMID 32877691]; PMPCB (BioGRID) [PMID 32877691]; POU5F1 (BioGRID) [PMID 26687479]; PPT1 (BioGRID) [PMID 26217791].
NDUFS2 interacts with PRKN (BioGRID) [PMID 24244333, 35256949, 35509820]; RAB5IF (BioGRID) [PMID 31536960]; RAC1 (IntAct/BioGRID) [PMID 31980649]; RECQL4 (BioGRID) [PMID 29229926]; RHOA (BioGRID) [PMID 31871319]; RHOG (BioGRID) [PMID 31871319]; RIGI (BioGRID) [PMID 32513696]; RMND1 (BioGRID) [PMID 32877691]; RNF123 (BioGRID) [PMID 29676528]; RNF43 (BioGRID) [PMID 35676246]; RPN1 (IntAct) [PMID 28877994]; RPRD1B (IntAct) [PMID 28877994]; RPSA (IntAct) [PMID 28877994]; RPUSD3 (BioGRID) [PMID 32877691]; RPUSD4 (BioGRID) [PMID 32877691]; RRBP1 (IntAct) [PMID 28877994]; RSPRY1 (IntAct) [PMID 28877994]; SAFB (IntAct) [PMID 28877994]; SCCPDH (BioGRID) [PMID 31536960]; SCO1 (IntAct/BioGRID) [PMID 29568061]; SDC4 (IntAct) [PMID 28877994]; SDHA (BioGRID) [PMID 22939629]; SDHC (BioGRID) [PMID 26344197]; SEC13 (IntAct) [PMID 28877994]; SEC23A (IntAct) [PMID 28877994].
NDUFS2 interacts with SEC23B (IntAct) [PMID 28877994]; SEC24C (IntAct) [PMID 28877994]; SEH1L (IntAct) [PMID 28877994]; SEMA7A (IntAct) [PMID 28877994]; SEPHS1 (IntAct) [PMID 28877994]; SEPTIN2 (IntAct) [PMID 28877994]; SEPTIN7 (IntAct) [PMID 28877994]; SERPINH1 (IntAct) [PMID 28877994]; SET (IntAct) [PMID 28877994]; SETD1A (IntAct) [PMID 28877994]; SF1 (IntAct) [PMID 28877994]; SFPQ (IntAct) [PMID 28877994]; SFXN1 (IntAct/BioGRID) [PMID 29568061]; SGF29 (IntAct) [PMID 28877994]; SGTA (IntAct) [PMID 28877994]; SH3GL1 (IntAct) [PMID 28877994]; SH3KBP1 (IntAct) [PMID 28877994]; SHKBP1 (IntAct) [PMID 28877994]; SHMT2 (BioGRID) [PMID 22658674]; SIPA1L3 (IntAct) [PMID 28877994]; SIRT4 (IntAct) [PMID 25525879]; SLBP (IntAct) [PMID 28877994]; SLC25A51 (BioGRID) [PMID 32877691]; SLIRP (BioGRID) [PMID 32877691]; SMN1 (IntAct) [PMID 28877994].
NDUFS2 interacts with SMN2 (IntAct) [PMID 28877994]; SMTN (IntAct) [PMID 28877994]; SNRNP70 (IntAct) [PMID 28877994]; SNW1 (IntAct) [PMID 28877994]; SNX9 (IntAct) [PMID 28877994]; SORBS1 (IntAct) [PMID 28877994]; SORBS2 (IntAct) [PMID 28877994]; SPINT1 (IntAct) [PMID 28877994]; SPPL2B (BioGRID) [PMID 33961781]; SPRTN (BioGRID) [PMID 33567341]; SPTAN1 (IntAct) [PMID 28877994]; SPTBN1 (IntAct) [PMID 28877994]; SQSTM1 (IntAct/BioGRID) [PMID 20562859, 26043024, 28877994]; SRC (IntAct) [PMID 28877994]; SRRM2 (IntAct) [PMID 28877994]; SRRT (IntAct) [PMID 28877994]; SSBP1 (BioGRID) [PMID 32877691]; SSR1 (IntAct) [PMID 28877994]; STOML2 (IntAct) [PMID 28877994]; STON2 (IntAct) [PMID 28877994]; SURF1 (BioGRID) [PMID 32877691]; SYVN1 (BioGRID) [PMID 32614325]; TACO1 (BioGRID) [PMID 32877691]; TBRG4 (BioGRID) [PMID 32877691]; TCTN3 (IntAct/BioGRID) [PMID 26638075].
NDUFS2 interacts with TEFM (BioGRID) [PMID 32877691]; TFAM (BioGRID) [PMID 31536960, 32877691]; TIMM29 (BioGRID) [PMID 32877691]; TIMMDC1 (IntAct/BioGRID) [PMID 24344204, 33961781]; TMEM70 (BioGRID) [PMID 32877691]; TNFRSF10A (IntAct/BioGRID) [PMID 30833792]; TNFRSF14 (IntAct/BioGRID) [PMID 21900206]; TOMM22 (BioGRID) [PMID 31536960]; TOMM40 (BioGRID) [PMID 31536960]; TOMM5 (BioGRID) [PMID 31536960]; TRAP1 (BioGRID) [PMID 34079125]; TRIM67 (BioGRID) [PMID 36215168]; TRMT61B (IntAct/BioGRID) [PMID 29568061]; TRUB2 (BioGRID) [PMID 32877691]; TSFM (BioGRID) [PMID 32877691]; TUFM (BioGRID) [PMID 32877691]; UBQLN2 (BioGRID) [PMID 30442662]; UNC93B1 (IntAct/BioGRID) [PMID 30833792]; UQCRC1 (BioGRID) [PMID 31536960]; UQCRC2 (BioGRID) [PMID 31536960]; UQCRQ (BioGRID) [PMID 31536960]; VAPA (IntAct/BioGRID) [PMID 26496610]; VDAC1 (BioGRID) [PMID 31536960]; VDAC2 (BioGRID) [PMID 31536960]; VDAC3 (BioGRID) [PMID 31536960].
NDUFS2 interacts with VWA8 (BioGRID) [PMID 32877691]; ZNF598 (BioGRID) [PMID 28685749]; ZNF782 (BioGRID) [PMID 31536960]; ZRANB1 (BioGRID) [PMID 35944360].
NDUFS2 is affected by FAD (IntAct) [PMID 14681455, 16756485, 16828051, 24344204, 30030361]; FMN(3-) (IntAct) [PMID 14681455, 16756485, 16828051, 24344204, 30030361]; Fe2S2 iron-sulfur cluster (IntAct) [PMID 14681455, 16756485, 16828051, 24344204, 30030361]; Fe4S4 iron-sulfur cluster (IntAct) [PMID 14681455, 16756485, 16828051, 24344204, 30030361]; iron-sulfur cluster (IntAct) [PMID 14681455, 16756485, 16828051, 24344204, 30030361].
NDUFS2 is in a complex with MT-ND1 (IntAct/CORUM) [PMID 12611891, 12941961, 14681455, 16756485, 16828051, 24344204 and 1 more]; MT-ND2 (IntAct/CORUM) [PMID 12611891, 14681455, 16756485, 16828051, 24344204, 30030361]; MT-ND3 (IntAct/CORUM) [PMID 12611891, 14681455, 16756485, 16828051, 24344204, 30030361]; MT-ND4 (IntAct) [PMID 14681455, 16756485, 16828051, 24344204, 30030361]; MT-ND4L (IntAct/CORUM) [PMID 12611891, 14681455, 16756485, 16828051, 24344204, 30030361]; MT-ND5 (IntAct/CORUM) [PMID 12611891, 14681455, 16756485, 16828051, 24344204, 30030361]; MT-ND6 (IntAct/CORUM) [PMID 12611891, 14681455, 16756485, 16828051, 24344204, 30030361]; NDUFA1 (IntAct/CORUM) [PMID 12611891, 14681455, 16756485, 16828051, 24344204, 30030361]; NDUFA10 (IntAct/CORUM) [PMID 12611891, 14681455, 16756485, 16828051, 17438127, 24344204 and 1 more]; NDUFA11 (IntAct/CORUM) [PMID 12611891, 14681455, 15317750, 16756485, 16828051, 24344204 and 1 more]; NDUFA12 (IntAct/CORUM) [PMID 12611891, 14681455, 15317750, 16756485, 16828051, 24344204 and 1 more]; NDUFA13 (IntAct/CORUM) [PMID 12611891, 14681455, 15317750, 16756485, 16828051, 24344204 and 1 more]; NDUFA2 (IntAct/CORUM) [PMID 12611891, 12941961, 14681455, 15317750, 16756485, 16828051 and 2 more]; NDUFA3 (IntAct/CORUM) [PMID 12611891, 14681455, 16756485, 16828051, 24344204, 30030361]; NDUFA4 (CORUM) [PMID 12611891]; NDUFA5 (IntAct/CORUM) [PMID 12611891, 14681455, 15317750, 16756485, 16828051, 24344204 and 1 more]; NDUFA6 (IntAct/CORUM) [PMID 12611891, 12941961, 14681455, 16756485, 16828051, 24344204 and 1 more]; NDUFA7 (IntAct/CORUM) [PMID 12611891, 14681455, 15317750, 16756485, 16828051, 24344204 and 1 more]; NDUFA8 (IntAct/CORUM) [PMID 12611891, 14681455, 16756485, 16828051, 24344204, 30030361]; NDUFA9 (IntAct/CORUM) [PMID 12611891, 12941961, 14681455, 16756485, 16828051, 17438127 and 2 more]; NDUFAB1 (IntAct/CORUM) [PMID 12611891, 14681455, 16756485, 16828051, 24344204, 30030361]; NDUFB1 (IntAct/CORUM) [PMID 12611891, 14681455, 16756485, 16828051, 24344204, 30030361]; NDUFB10 (IntAct/CORUM) [PMID 12611891, 14681455, 16756485, 16828051, 24344204, 30030361]; NDUFB11 (IntAct/CORUM) [PMID 12611891, 14681455, 16756485, 16828051, 24344204, 30030361]; NDUFB2 (IntAct/CORUM) [PMID 12611891, 14681455, 16756485, 16828051, 24344204, 30030361].
NDUFS2 is in a complex with NDUFB3 (IntAct/CORUM) [PMID 12611891, 14681455, 16756485, 16828051, 24344204, 30030361]; NDUFB4 (IntAct/CORUM) [PMID 12611891, 14681455, 16756485, 16828051, 24344204, 30030361]; NDUFB5 (IntAct/CORUM) [PMID 12611891, 14681455, 16756485, 16828051, 24344204, 30030361]; NDUFB6 (IntAct/CORUM) [PMID 12611891, 12941961, 14681455, 16756485, 16828051, 24344204 and 1 more]; NDUFB7 (IntAct/CORUM) [PMID 12611891, 14681455, 16756485, 16828051, 24344204, 30030361]; NDUFB8 (IntAct/CORUM) [PMID 12611891, 14681455, 16756485, 16828051, 17438127, 24344204 and 1 more]; NDUFB9 (IntAct/CORUM) [PMID 12611891, 14681455, 16756485, 16828051, 24344204, 30030361]; NDUFC1 (IntAct/CORUM) [PMID 12611891, 14681455, 16756485, 16828051, 24344204, 30030361]; NDUFC2 (IntAct/CORUM) [PMID 12611891, 14681455, 16756485, 16828051, 24344204, 30030361]; NDUFS1 (IntAct/CORUM) [PMID 12611891, 14681455, 15317750, 16756485, 16828051, 17438127 and 2 more]; NDUFS3 (IntAct/CORUM) [PMID 12611891, 12941961, 14681455, 15317750, 16756485, 16828051 and 2 more]; NDUFS4 (IntAct/CORUM) [PMID 12611891, 12941961, 14681455, 15317750, 16756485, 16828051 and 3 more]; NDUFS5 (IntAct/CORUM) [PMID 12611891, 12941961, 14681455, 16756485, 16828051, 24344204 and 1 more]; NDUFS6 (IntAct/CORUM) [PMID 12611891, 14681455, 15317750, 16756485, 16828051, 17438127 and 2 more]; NDUFS7 (IntAct/CORUM) [PMID 12611891, 12941961, 14681455, 15317750, 16756485, 16828051 and 3 more]; NDUFS8 (IntAct/CORUM) [PMID 12611891, 14681455, 15317750, 16756485, 16828051, 24344204 and 1 more]; NDUFV1 (IntAct/CORUM) [PMID 12611891, 14681455, 15317750, 16756485, 16828051, 17438127 and 2 more]; NDUFV2 (IntAct/CORUM) [PMID 12611891, 12941961, 14681455, 15317750, 16756485, 16828051 and 3 more]; NDUFV3 (IntAct/CORUM) [PMID 12611891, 14681455, 15317750, 16756485, 16828051, 17438127 and 2 more].